ATMIN (ATM interactor)
Homo sapiens, ChEA3 tissue library, upper GI

Content: genes co-expressed with the factor in samples of this tissue

Co-expressed genes (300):
EPB41L1, CCT3, EIF3C, CHD4, RP11-343C2.11, ANXA2, PITRM1, CHD8, EEF1A1P19, HDGF, CNOT1, U2AF2, BIVM-ERCC5, CAPN1, PTBP3, DIAPH1, CTNND1, PRPS1P2, CARM1, ICMT, NCKAP1, MID2, LGI3, ALYREF, LRRC59,
EIF4G1, MTMR8, ZNF768, TTC7A, RP11-598P20.3, NUP188, THAP4, XPOT, NOP2, ACTR3, AEN, CS, NUDT4B, NUDT4P2, FAM120A, STIP1, SLC1A5, ATP2A2, NYAP1, EIF4G2, IQGAP1, ESRP1, LARP1, SERPINB5, HSPA9,
YWHAG, UBQLN1, GLUD1, TMEM54, CCDC71, IGLV5-52, ANXA8, ACTR2, KCNJ5-AS1, EIF4H, PLS3, HNRNPK, ZNF572, TP53TG5, ITGA6, PKDREJ, ATP1A1, TDRD7, TTLL12, MTSS2, TFDP1, RAPGEF1, MARS1, GANAB, BOP1,
ZMPSTE24, COL17A1, TPM4, RP3-468K18.6, KRT5, USH1G, NHSL3, RP11-73M18.2, LAMA5, DLST, ETF1, HDLBP, YBX1, ILRUN, LAMP1, RP11-439L8.2, PADI3, ATIC, FASN, MFN2, CHMP4B, FAM53A, RP11-262H14.5, TPM3, TSSK6,
TIGD3, CCAR2, RP11-240B13.2, CRYZP1, SLC49A4, PPIF, SF3B3, WNT3A, GJA3, TPI1P2, KLRG2, ULBP3, CCNYL1, CANX, SENP3, GSR, SPR, AC011290.5, GDI2, GPI, PKM, GARS1, RP11-435F17.1, P4HB, RP11-651P23.4,
UBFD1, DDX3Y, ATP5F1B, PDS5A, CTNNB1, DDX5, KBTBD4, RCC2, DHCR24, MSN, NUP210, RASSF10, CCT5, MROH6, EYA2, AGPS, EIF3B, MMP14, LMNB1, SEC24C, IDH1, FDXR, ADGRG1, GAPDHP61, EEF2,
SCD, CAPRIN1, JAG1, IRAK1, RP11-500M8.7, CAST, ALDOA, RANGAP1, DHX9, RPN2, RP11-577H5.5, PRPS2, LMNA, ALG1L6P, GEMIN8P4, SRXN1, EEF1A1P16, HNRNPAB, VAV2, FAM199X, TSSK5P, ACTBP11, XRCC5, ELAC2, RP11-71H17.1,
BNC1, ITGB4, DDX28, RP11-274B21.4, YTHDF1, VAX2, SLC38A1, MRGPRX1, MRGPRX2, MCM7, ISY1-RAB43, NECAB2, PRNP, NONO, ANXA2P1, SUMO1P1, AC005336.4, SGO1P2, RP11-255M6.1, HIRA, ANXA2P2, AC112229.1, RP11-989E6.13, TMBIM6, RP11-529F4.1,
LHX2, UGT1A3, EGFR, MYOF, SACK1H, HMX1, PEA15, GEMIN4, CD109, MEMO1P3, YWHAZ, UBE3C, KCTD5, AP2M1, POM121, IARS1, SSTR5, FERMT1, KRT18P36, HSFX1, POTEF, ARHGAP23, TBC1D2, SLC9A3P2, NUP205,
AC090945.1, TRRAP, XPO5, G6PD, GTF2IP4, PAQR9, DDX54, YWHAB, PPAN-P2RY11, PDCL3P6, EMX1, HOXD11, ARFGEF2, ACSL3, PSMD2, PAX7, POLR2A, TRAFD1, GALNT14, XRCC6P2, MYO1E, RP4-734P14.4, TP63, APH1A, PAX4,
SMG5, B4GALT5, PICALM, ZC3H7B, CTSZ, IRX4, NEK2P4, BNIP3P11, NSUN2, USP5, HOXD13, HAPLN3, SLK, RP11-61N20.3, HMGA1, IPO7, ALX4, BZW1P2, ACLY, RPN1, KRT74, CDH3, JUP, LGALS3BP, IARS2,
HNRNPA1P59, RUSF1, TKT, ANKRD52, CCT8, HSPD1, ME1, RAI1, ARF3, PABPC1, FZD6, CCT6A, CLIP4, PPP1R26, RP11-544M22.13, TEX19, AARS1, SLC25A43, VN1R81P, EEF1A1P7, PRRC2A, MYH9, SNTA1, XRN2, SEC61A1
